Set: PMC6599633-NIHMS962042-supplement-Sup Table 10.xlsx-TableS10 shRNAconstructs effeci-Table S10 Table Provides The shRNA KD For Each Of The Tested Constructs AR
Species: Homo sapiens
Database: Enrichr library Rummagene transcription factors
Study: PMC6599633
Set type: gene sets mined from supplementary tables of open-access papers
Resource: https://rummagene.com/

Genes (21):
ACIN1, AK4, AK4P3, ARHGEF40, BCL2L1, FBXO2, FOXO4, GIPR, INPPL1, KANSL1, KIF5B, MDGA1, PHLPP1, PHRF1, PLXNB1, SASH1, SKI, SMAD7, TCF7L1, TMEM184B, ZBTB7B
